Organism: Homo sapiens
Source: Harmonizome dataset TargetScan Predicted Conserved microRNA Targets
Set type: microRNA
Association: target gene-microRNA associations predicted using conserved miRNA seed sequences
Measurement: association by computational motif search

Genes (9):
RIMKLB, DYRK2, LRFN1, FGF9, HIPK3, BARX2, NEUROG2, BCL6, AGO1

Gene set: hsa-miR-187
Link: http://www.targetscan.org/cgi-bin/targetscan/vert_70/targetscan.cgi?mirg=hsa-miR-187
